Organism: Homo sapiens
Source: Enrichr library Reactome 2022
Set type: genes taking part in a curated pathway
Resource: https://reactome.org/download-data

Genes (35):
- ACTL6A (actin like 6A)
- YAF2 (YY1 associated factor 2)
- RING1 (ring finger protein 1)
- RNF2 (ring finger protein 2)
- CBX4 (chromobox 4)
- RYBP (RING1 and YY1 binding protein)
- PHC3 (polyhomeotic homolog 3)
- SMARCD3 (SWI/SNF related BAF chromatin remodeling complex subunit D3)
- SMARCE1 (SWI/SNF related BAF chromatin remodeling complex subunit E1)
- HIPK2 (homeodomain interacting protein kinase 2)
- CSNK2A2 (casein kinase 2 alpha 2)
- SMARCD1 (SWI/SNF related BAF chromatin remodeling complex subunit D1)
- PCGF5 (polycomb group ring finger 5)
- PBRM1 (polybromo 1)
- CBX2 (chromobox 2)
- CBFB (core-binding factor subunit beta)
- SMARCA4 (SWI/SNF related BAF chromatin remodeling complex subunit ATPase 4)
- PHC1 (polyhomeotic homolog 1)
- CBX8 (chromobox 8)
- ARID1B (AT-rich interaction domain 1B)
- ARID1A (AT-rich interaction domain 1A)
- EP300 (EP300 lysine acetyltransferase)
- PHC2 (polyhomeotic homolog 2)
- SMARCD2 (SWI/SNF related BAF chromatin remodeling complex subunit D2)
- SMARCC2 (SWI/SNF related BAF chromatin remodeling complex subunit C2)
- ACTL6B (actin like 6B)
- CBX6 (chromobox 6)
- SMARCC1 (SWI/SNF related BAF chromatin remodeling complex subunit C1)
- SMARCA2 (SWI/SNF related BAF chromatin remodeling complex subunit ATPase 2)
- SCMH1 (Scm polycomb group protein homolog 1)
- SMARCB1 (SWI/SNF related BAF chromatin remodeling complex subunit B1)
- ARID2 (AT-rich interaction domain 2)
- RUNX1 (RUNX family transcription factor 1)
- CSNK2B (casein kinase 2 beta)
- COMMD3-BMI1 (COMMD3-BMI1 readthrough)

Gene set: RUNX1 Interacts With Co-Factors Whose Precise Effect On RUNX1 Targets Is Not Known R-HSA-8939243
